Set: increased anxiety-related response
Species: Mus musculus (genes given as human orthologs)
Database: Harmonizome dataset MPO Gene-Phenotype Associations
Description: when compared to controls, subjects exhibit more responses thought to be indicative of anxiety in behavioral tests (Mammalian Phenotype Ontology, MP_0001363)
Link: http://www.informatics.jax.org/searches/Phat.cgi?id=MP:0001363
Set type: phenotype
Association: gene-phenotype associations from phenotyping studies of knockout mice
Measurement: association by various assays depending on phenotype

Genes (147):
- GRIN3B (glutamate ionotropic receptor NMDA type subunit 3B)
- LRRTM1 (leucine rich repeat transmembrane neuronal 1)
- BDNF (brain derived neurotrophic factor)
- MYG1 (MYG1 exonuclease)
- TNC (tenascin C)
- GRIA1 (glutamate ionotropic receptor AMPA type subunit 1)
- SLC2A3 (solute carrier family 2 member 3)
- GRIA4 (glutamate ionotropic receptor AMPA type subunit 4)
- DDC (dopa decarboxylase)
- HRH3 (histamine receptor H3)
- SPPL3 (signal peptide peptidase like 3)
- OPHN1 (oligophrenin 1)
- RASD2 (RASD family member 2)
- ALS2 (alsin Rho guanine nucleotide exchange factor ALS2)
- HDC (histidine decarboxylase)
- INS (insulin)
- DLG4 (discs large MAGUK scaffold protein 4)
- NTAN1 (N-terminal asparagine amidase)
- FOLH1 (folate hydrolase 1)
- LRRC7 (leucine rich repeat containing 7)
- CER1 (cerberus 1, DAN family BMP antagonist)
- NPEPPS (aminopeptidase puromycin sensitive)
- ARHGEF9 (Cdc42 guanine nucleotide exchange factor 9)
- FMR1 (fragile X messenger ribonucleoprotein 1)
- NENF (neudesin neurotrophic factor)
- MAP6 (microtubule associated protein 6)
- PRSS12 (serine protease 12)
- CRHBP (corticotropin releasing hormone binding protein)
- ATP1A2 (ATPase Na+/K+ transporting subunit alpha 2)
- THRA (thyroid hormone receptor alpha)
- GRN (granulin precursor)
- UCN (urocortin)
- RGS2 (regulator of G protein signaling 2)
- PENK (proenkephalin)
- NLGN3 (neuroligin 3)
- L1CAM (L1 cell adhesion molecule)
- MYO7A (myosin VIIA)
- ATF7 (activating transcription factor 7)
- MC2R (melanocortin 2 receptor)
- SV2C (synaptic vesicle glycoprotein 2C)
- RNF103 (ring finger protein 103)
- CTNS (cystinosin, lysosomal cystine transporter)
- GPR26 (G protein-coupled receptor 26)
- VAMP7 (vesicle associated membrane protein 7)
- APP (amyloid beta precursor protein)
- TPH2 (tryptophan hydroxylase 2)
- DRD1 (dopamine receptor D1)
- EPM2AIP1 (EPM2A interacting protein 1)
- GABBR1 (gamma-aminobutyric acid type B receptor subunit 1)
- APOE (apolipoprotein E)
- COMT (catechol-O-methyltransferase)
- PLAUR (plasminogen activator, urokinase receptor)
- FKBP5 (FKBP prolyl isomerase 5)
- GBX1 (gastrulation brain homeobox 1)
- TRHR (thyrotropin releasing hormone receptor)
- GAD2 (glutamate decarboxylase 2)
- RIC8A (RIC8 guanine nucleotide exchange factor A)
- TNF (tumor necrosis factor)
- EHMT1 (euchromatic histone lysine methyltransferase 1)
- SPRED1 (sprouty related EVH1 domain containing 1)
- SHANK3 (SH3 and multiple ankyrin repeat domains 3)
- GTF2I (general transcription factor IIi)
- B4GALT5 (beta-1,4-galactosyltransferase 5)
- CHRNA4 (cholinergic receptor nicotinic alpha 4 subunit)
- DCDC2 (doublecortin domain containing 2)
- CPLX2 (complexin 2)
- SRR (serine racemase)
- DYNC1LI1 (dynein cytoplasmic 1 light intermediate chain 1)
- CACNA1E (calcium voltage-gated channel subunit alpha1 E)
- KIF13A (kinesin family member 13A)
- MDK (midkine)
- RAI1 (retinoic acid induced 1)
- KCNIP3 (potassium voltage-gated channel interacting protein 3)
- KCNJ11 (potassium inwardly rectifying channel subfamily J member 11)
- CPEB3 (cytoplasmic polyadenylation element binding protein 3)
- GRM8 (glutamate metabotropic receptor 8)
- NOS3 (nitric oxide synthase 3)
- NTRK2 (neurotrophic receptor tyrosine kinase 2)
- ADORA2A (adenosine A2a receptor)
- SLITRK5 (SLIT and NTRK like family member 5)
- EMC10 (ER membrane protein complex subunit 10)
- VIM (vimentin)
- SLITRK1 (SLIT and NTRK like family member 1)
- GABRG2 (gamma-aminobutyric acid type A receptor subunit gamma2)
- PITX3 (paired like homeodomain 3)
- HTR4 (5-hydroxytryptamine receptor 4)
- NOS1 (nitric oxide synthase 1)
- CSMD1 (CUB and Sushi multiple domains 1)
- FGFBP3 (fibroblast growth factor binding protein 3)
- PRKN (parkin RBR E3 ubiquitin protein ligase)
- IDUA (alpha-L-iduronidase)
- HSD17B4 (hydroxysteroid 17-beta dehydrogenase 4)
- ESR2 (estrogen receptor 2)
- SCN8A (sodium voltage-gated channel alpha subunit 8)
- SLC6A2 (solute carrier family 6 member 2)
- CNR1 (cannabinoid receptor 1)
- DLGAP3 (DLG associated protein 3)
- FSHR (follicle stimulating hormone receptor)
- MAPT (microtubule associated protein tau)
- TBX1 (T-box transcription factor 1)
- IDS (iduronate 2-sulfatase)
- IGF2BP1 (insulin like growth factor 2 mRNA binding protein 1)
- BBS4 (Bardet-Biedl syndrome 4)
- FEV (FEV transcription factor, ETS family member)
- LRRN1 (leucine rich repeat neuronal 1)
- GABRD (gamma-aminobutyric acid type A receptor subunit delta)
- SNAP25 (synaptosome associated protein 25)
- MPST (mercaptopyruvate sulfurtransferase)
- SSTR2 (somatostatin receptor 2)
- SLC18A2 (solute carrier family 18 member A2)
- NAGLU (N-acetyl-alpha-glucosaminidase)
- IL6 (interleukin 6)
- HTR1A (5-hydroxytryptamine receptor 1A)
- GABBR2 (gamma-aminobutyric acid type B receptor subunit 2)
- MECP2 (methyl-CpG binding protein 2)
- KCNC2 (potassium voltage-gated channel subfamily C member 2)
- PPARGC1A (PPARG coactivator 1 alpha)
- CHD6 (chromodomain helicase DNA binding protein 6)
- CCKBR (cholecystokinin B receptor)
- GTF2IRD1 (GTF2I repeat domain containing 1)
- ARX (aristaless related homeobox)
- SLC17A7 (solute carrier family 17 member 7)
- SLC6A3 (solute carrier family 6 member 3)
- SHANK2 (SH3 and multiple ankyrin repeat domains 2)
- NPAS4 (neuronal PAS domain protein 4)
- TMEM43 (transmembrane protein 43)
- NPY (neuropeptide Y)
- S100A10 (S100 calcium binding protein A10)
- LRP5 (LDL receptor related protein 5)
- CADPS2 (calcium dependent secretion activator 2)
- OPRD1 (opioid receptor delta 1)
- WFS1 (wolframin ER transmembrane glycoprotein)
- ATP1A1 (ATPase Na+/K+ transporting subunit alpha 1)
- FABP7 (fatty acid binding protein 7)
- ULK2 (unc-51 like autophagy activating kinase 2)
- CRHR2 (corticotropin releasing hormone receptor 2)
- GPR19 (G protein-coupled receptor 19)
- LYPD1 (LY6/PLAUR domain containing 1)
- HCN1 (hyperpolarization activated cyclic nucleotide gated potassium channel 1)
- CACNA1C (calcium voltage-gated channel subunit alpha1 C)
- MAS1 (MAS1 proto-oncogene, G protein-coupled receptor)
- CREM (cAMP responsive element modulator)
- SHANK1 (SH3 and multiple ankyrin repeat domains 1)
- ATAT1 (alpha tubulin acetyltransferase 1)
- KCNH5 (potassium voltage-gated channel subfamily H member 5)
- ADORA1 (adenosine A1 receptor)
- GJB6 (gap junction protein beta 6)
